# Neoplasm, Residual

Organism: Homo sapiens
Source: DisGeNET, all sources
Class: Neoplastic Process

Score 0.3 or more (2):
IL2, CSF2

Score 0.1 to 0.3 (22):
ABL1, BCL2, BCR, RUNX1, RUNX1T1, CD19, CD34, ETV6, FLT3, IGH, KMT2A, MYH11, NPM1, PML, SCT, TRBV20OR9-2, TRG, WT1, CDR3, IKZF1, PRAME, PRAM1

Score below 0.1, mostly text-mined (305):
CCND1, TRGC1, TARP, CD38, JAK2, CD6, KIT, MTTP, NOTCH1, PBX1, WT1-AS, LOC102723407, LOC102724971, OPN1SW, MME, PTPRC, TH, IGHV3OR16-7, IGHV3-69-1, IGK, ARR3, CASR, CBFB, CXADR, DNMT3A,
IDH1, PRKAR1A, SPG7, TAL1, PHOX2B, NR1I3, CEBPZ, TRIM13, CACNG2, CXADRP1, MS4A1, CDKN2A, CDKN2B, IL3RA, NCAM1, TP53, RTEL1, KRT20, CRLF2, ALL1, CD22, CD81, CSF3, ERG, EVPL,
FUS, GATA1, KIR3DL1, CD99, PSMB6, PTEN, RARA, SOX11, TRB, TRD, TPMT, YY1, ZAP70, NOL3, ABCG2, EFS, DLL1, TRDJ1, TRDD3, TRDC, TRBV16, TRBV7-9, TRBC1, GATM, BAALC,
CLEC12A, ASPG, ALK, B2M, BRAF, CALR, CHGA, CCR7, ERBB2, ESR1, MECOM, FLT3LG, GEM, IDH2, IFNA2, IL15, AFDN, MYCN, NT5E, NUP98, SDC1, TNF, NRP1, ARHGEF1, RBM19,
CASP8AP2, MRPL28, SUB1, CD160, NXT1, FBXW7, MBD5, P2RY8, BPIFA4P, H3P9, H3P10, ALB, ALCAM, ANGPT2, APC, KLK3, FASLG, BCS1L, BTK, TSPO, CALM1, CALM2, CALM3, KRIT1, CD27,
CD86, TNFRSF8, CD33, CD58, ADGRE5, CDKN1C, CDO1, CDX2, CEBPA, CHRNA3, CCR5, CREBBP, CTLA4, CYP27B1, DCX, DDC, DIO2, DLAT, DNMT3B, DSG3, EIF4E, ELN, EPHB2, ETFA, ETV5,
EWSR1, FAT1, FHIT, FN1, FUT4, GATA4, GUCY2C, GZMB, HLF, HOXD11, ICAM1, ID4, IFNA1, IFNA13, IL3, IL7R, ITGA5, ITGAL, ITGAM, ITGAX, ITGB1, KCNJ5, KIR2DL1, KIR2DS1, KIR3DL2,
KLRC1, KRAS, MCL1, MDK, MDM4, MLLT1, MLLT3, CD200, MRC1, ABCC1, MSH3, MSMB, MST1, MUC1, MYC, MYD88, NDUFS4, NGF, NTF3, ROR1, OPRK1, PDGFRB, ABCB1, PIK3CA, PIK3CB,
PIK3CD, PIK3CG, PKHD1, PLAG1, PTPA, PRKCA, MAPK1, MAP2K7, PROS1, PTPN11, OPN1LW, RFC1, RPS6KA3, S100A4, SAI1, SALL1, CCL4, SLC19A1, SMARCB1, SPP1, SRI, STC1, TERT, TFF1, TFF2,
TGFB1, THRA, TNNT1, TYR, UROD, USF2, VDR, XK, XPO1, SCLC1, DEK, KAT6A, NUP214, ELL, USP9Y, CNTNAP1, PEA15, TNFSF13, TNFSF10, IL18R1, SYNGAP1, SLC13A2, NCR1, ADAMTS2, NPEPPS,
CIRSR, SPAG6, HDAC9, HHLA1, EBI3, ANP32B, SLCO1B1, PSIP1, RASSF1, NLRP1, ACIN1, SUZ12, SMUG1, FAM215A, AMACR, LETMD1, GNL3, IGHV3-52, PSAT1, TLX3, ADGRE2, LEF1, TFDP3, GDE1, TLR9,
CASZ1, PAG1, DIABLO, PCBP4, KIR2DL5A, CAMKMT, TSGA10, BCL2L12, TMPRSS13, ZNF382, LMLN, PASD1, APCDD1, C16orf82, RASSF6, NUTM1, PGP, SLC13A5, MALAT1, MIR125A, MIR184, MIR205, MIR210, MIR222, MIR96,
MIR148B, CLLU1, RASSF10, XAGE1A, CD24

UMLS: C0242596
